microRNA set: mir-1193
Species: Rattus norvegicus
Database: miEAA, miRBase Family precursor

microRNAs (1):
- rno-mir-1193
